HMGA2 (high mobility group AT-hook 2)
Homo sapiens, TFLink, small-scale evidence

Targets (6):
- IGF2BP2 (insulin like growth factor 2 mRNA binding protein 2): inferred by curator [TRRUST]; PMID 17426251, 22513850, 29087512
- COL11A2 (collagen type XI alpha 2 chain): inferred by curator [TRRUST]; PMID 16375854, 29087512
- POU1F1 (POU class 1 homeobox 1): inferred by curator [TRRUST]; PMID 22199144, 29087512
- SNAI1 (snail family transcriptional repressor 1): inferred by curator [TRRUST]; PMID 29087512, 22241470
- FZR1 (fizzy and cell division cycle 20 related 1): inferred by curator [TRRUST]; PMID 19179606, 29087512
- CDH1 (cadherin 1): inferred by curator [TRRUST]; PMID 19179606, 29087512
